Neovascularisation processes
Homo sapiens, miEAA, miRPathDB WikiPathways mature

microRNAs (33):
- hsa-miR-145-5p
- hsa-miR-135b-5p
- hsa-miR-200a-3p
- hsa-miR-206
- hsa-miR-199a-5p
- hsa-miR-34a-5p
- hsa-miR-378a-3p
- hsa-miR-133b
- hsa-miR-130a-3p
- hsa-miR-143-3p
- hsa-miR-19a-3p
- hsa-miR-146a-5p
- hsa-miR-491-5p
- hsa-miR-199a-3p
- hsa-miR-323a-3p
- hsa-miR-132-3p
- hsa-miR-125a-5p
- hsa-miR-203a-3p
- hsa-miR-675-3p
- hsa-miR-451a
- hsa-miR-708-5p
- hsa-miR-9-3p
- hsa-miR-214-3p
- hsa-miR-4480
- hsa-miR-4689
- hsa-miR-15b-5p
- hsa-miR-126-3p
- hsa-miR-196b-5p
- hsa-miR-550a-3p
- hsa-miR-296-5p
- hsa-miR-494-3p
- hsa-miR-892b
- hsa-miR-200b-3p
